# luminal surveillance complex

Organism: Mus musculus
Source: Gene Ontology annotations
Aspect: cellular component
Evidence codes: IEA electronic annotation; ISO sequence orthology

A multiprotein complex that recognizes ERAD-luminal misfolded substrates and brings them to the ubiquitination/extraction machinery. In yeast, this complex consists of Yos9p, Kar2p and Hrd3p proteins.

Genes annotated directly (3):
- Sel1l (sel-1 suppressor of lin-12-like (C. elegans)): part of, IEA; ISO
- Syvn1 (synovial apoptosis inhibitor 1, synoviolin): part of, ISO
- Erlec1 (endoplasmic reticulum lectin 1): part of, IEA; ISO

Identifier: GO:0034099
Parent terms: is a endoplasmic reticulum protein-containing complex; part of endoplasmic reticulum lumen
